# negative regulation of mitotic nuclear division

Organism: Mus musculus
Source: Gene Ontology annotations
Aspect: biological process
Evidence codes: IBA biological aspect of ancestor; IDA direct assay; IEA electronic annotation; IGI genetic interaction; ISO sequence orthology; ISS sequence or structural similarity; NAS non-traceable author statement

Any process that stops, prevents or reduces the rate or extent of mitosis. Mitosis is the division of the eukaryotic cell nucleus to produce two daughter nuclei that, usually, contain the identical chromosome complement to their mother.

Genes annotated directly (10):
- Bmp4 (bone morphogenetic protein 4): involved in, ISS; IEA; ISO
- Bmp7 (bone morphogenetic protein 7): involved in, ISS; IEA; ISO
- Chek1 (checkpoint kinase 1): involved in, ISS; IEA; ISO
- Esr1 (estrogen receptor 1 (alpha)): involved in, NAS PMID:12119130
- Fgfr2 (fibroblast growth factor receptor 2): acts upstream of or within, IGI with Fgfr3 (negatively regulates mitotic nuclear division) PMID:18455718
- Fgfr3 (fibroblast growth factor receptor 3): acts upstream of or within, IGI with Fgfr2 (negatively regulates mitotic nuclear division) PMID:18455718
- Mtbp (MDM2 binding protein): acts upstream of or within, IDA PMID:21274008
- Nme6 (NME/NM23 nucleoside diphosphate kinase 6): involved in, IBA; IEA; ISO
- Tom1l1 (target of myb1-like 1 (chicken)): involved in, IEA; ISO
- Tom1l2 (target of myb1-like 2 (chicken)): involved in, ISO

Further genes annotated to more specific terms (36):
Atm Fbxo5 Ttk Plk1 Cenpe Usp44 Bub3 Zwilch Mad2l1bp Zw10 Cep192 Klhl22 Zwint Cdc20 Tpr Spc25 Spdl1 Apc Zfp207 Ik Arhgap33os Nuf2 Kntc1 Mad1l1 Bub1b
Tex14 Rad21 Psmg2 Spc24 Mad2l1 Trip13 Khdc3 Bub1 Haspin Birc5 Ndc80

Identifier: GO:0045839
Synonyms: down regulation of mitosis; down-regulation of mitosis; downregulation of mitosis; negative regulation of mitosis
Parent terms: is a regulation of mitotic nuclear division; is a negative regulation of cell cycle process; is a negative regulation of mitotic cell cycle; is a negative regulation of nuclear division
Regulates: negatively regulates mitotic nuclear division
Child terms with annotated genes: negative regulation of mitotic metaphase/anaphase transition (36)
